# lethal (part 4 of 4)

Organism: Caenorhabditis elegans
Source: WormBase phenotype annotations
Further genes annotated only to more specific terms: 2903

Animals die prematurely at any stage of the life cycle.

Genes whose perturbation gives this phenotype, continued:
- sds-22: (allele) WB:WBVar00317456; (allele) WB:WBVar02145162
- sdz-1: (allele) WB:WBVar00250448
- sdz-24: (RNAi) WBPaper00029258
- sdz-30: (RNAi) WBPaper00029211
- sec-10: (allele) WB:WBVar00252118
- sec-12: (RNAi) WBPaper00031384
- sec-15: (allele) WB:WBVar00251312
- sec-16A.1: (allele) WB:WBVar00597623
- sec-23: (allele) WB:WBVar01474110; (allele) WB:WBVar02125567; (RNAi) WBPaper00031384
- sec-24.1: (allele) WB:WBVar00600886; (allele) WB:WBVar00604027; (RNAi) WBPaper00031384
- sec-24.2: (allele) WB:WBVar00597635; (allele) WB:WBVar01474161
- sec-3 (Exocyst complex component 1): (allele) WB:WBVar00252215
- sec-31: (allele) WB:WBVar02125197
- sec-5 (Exocyst complex component 2): (allele) WB:WBVar00250436; (allele) WB:WBVar00250488
- sec-6: (allele) WB:WBVar00317352
- sec-61.A: (allele) WB:WBVar00600827
- sec-61.B: (allele) WB:WBVar00250946
- sec-62: (allele) WB:WBVar00251156
- sec-8 (Exocyst complex component 4): (RNAi) WBPaper00029258
- seip-1: (allele) WB:WBVar00252738
- sem-4: (allele) WB:WBVar00249586
- sem-5: (allele) WB:WBVar01474187
- sep-1: (allele) WBPaper00040589
- set-1: (allele) WB:WBVar00250785
- set-16: (RNAi) WBPaper00035979
- set-4: (allele) WB:WBVar00250799
- sex-1: (RNAi) WBPaper00026779; (RNAi) WBPaper00029211; (RNAi) WBPaper00029258
- sfa-1: (allele) WB:WBVar00252102
- sft-4: (allele) WB:WBVar00249850; (RNAi) WBPaper00029258
- sftb-2 (PSP proline-rich domain-containing protein): (RNAi) WBPaper00029258
- sid-3: (allele) WB:WBVar00249390
- sig-7: (RNAi) WBPaper00029258
- sir-2.4: (allele) WB:WBVar00251645
- skn-1: (allele) WB:WBVar00252099; (allele) WB:WBVar02141090; (RNAi) WBPaper00029258; 1 more
- skr-1: (allele) WB:WBVar00251280; (RNAi) WBPaper00029258
- skr-17: (RNAi) WBPaper00029258
- skr-2: (RNAi) WBPaper00029258
- slc-25A37 (Mitoferrin): (allele) WB:WBVar01474212
- slc-30A5: (allele) WB:WBVar00252513
- slcf-1: (allele) WB:WBVar00251194
- sld-2: (RNAi) WBPaper00029258
- slmp-1: (allele) WB:WBVar00252540
- slr-2: (allele) WB:WBVar00296701
- sls-2.1: (allele) WB:WBVar02148200
- sluh-7: (RNAi) WBPaper00029258
- sly-1: (allele) WB:WBVar00249544
- sma-3: (allele) WB:WBVar00253010
- sma-4: (allele) WB:WBVar00296306
- sma-5: (allele) WB:WBVar00249494
- sma-8: (allele) WB:WBVar00089699
- smap-1: (allele) WB:WBVar00296345
- smc-4 (Structural maintenance of chromosomes protein 4): (allele) WB:WBVar00250831
- smk-1: (allele) WB:WBVar00251784; (allele) WB:WBVar00251970; (RNAi) WBPaper00029258
- smo-1: (RNAi) WBPaper00031384
- sna-1: (RNAi) WBPaper00029092
- sna-2: (allele) WB:WBVar00251757; (allele) WB:WBVar00251879; (allele) WB:WBVar00251935; 1 more
- snap-1: (allele) WB:WBVar00251013; (RNAi) WBPaper00031384
- snap-29: (allele) WB:WBVar00251006
- snb-1: (allele) WB:WBVar01429602; (allele) WB:WBVar02125512
- snb-2: (allele) WB:WBVar00252472
- snf-6: (allele) WB:WBVar02147159
- snpc-3.4: (RNAi) WBPaper00029258
- snpc-4 (snRNA-activating protein complex subunit 4 homolog): (allele) WB:WBVar00252967; (RNAi) WBPaper00029258
- snt-1: (allele) WB:WBVar01429611; (allele) WB:WBVar02125229
- snu-13: (RNAi) WBPaper00031384
- snu-23: (allele) WB:WBVar00296436
- snx-1: (RNAi) WBPaper00027355
- soap-1: (allele) WB:WBVar00604065
- somi-1: (RNAi) WBPaper00040280
- sop-3: (allele) WB:WBVar01473767; (RNAi) WBPaper00031331
- sor-1: (RNAi) WBPaper00027128
- sorf-2: (allele) WB:WBVar00317463
- sos-1: (allele) WBPaper00001474
- sox-2: (allele) WB:WBVar00317380; (allele) WB:WBVar00600924; (RNAi) WBPaper00029258
- spat-1: (allele) WB:WBVar00251818; (allele) WB:WBVar00251842; (allele) WB:WBVar00251844
- spat-3: (allele) WB:WBVar00252699
- spd-2: (RNAi) WBPaper00031331
- spd-3: (allele) WB:WBVar00251765
- spdl-1: (allele) WBPaper00032281
- spe-42: (allele) WB:WBVar00251308
- spe-45: (allele) WB:WBVar00252328
- spe-47: (allele) WB:WBVar02125583
- spe-49: (allele) WB:WBVar00253031; (allele) WB:WBVar00296713
- spe-5: (allele) WB:WBVar00251741
- spe-57: (allele) WB:WBVar00597594; (allele) WB:WBVar00603967
- spg-7 (AFG3-like protein spg-7): (allele) WBPaper00040589; (allele) WB:WBVar00251214
- sphk-1: (allele) WB:WBVar00250837
- spig-3: (allele) WB:WBVar02125127
- spin-2: (allele) WBPaper00058991
- spin-4: (allele) WB:WBVar01429541
- spl-1: (allele) WB:WBVar00249715; (RNAi) WBPaper00005941
- spn-4: (allele) WB:WBVar00249340
- spon-1: (allele) WBPaper00032007; (allele) WB:WBVar00251531
- spop-1 (Speckle-type POZ protein homolog): (allele) WB:WBVar02148010
- spot-1: (allele) WB:WBVar01474163; (allele) WB:WBVar01474404
- spt-16: (allele) WB:WBVar01429561; (allele) WB:WBVar01474360; (allele) WB:WBVar02125477
- sptf-1: (allele) WB:WBVar00249783; (allele) WB:WBVar00249812
- sptf-3: (allele) WB:WBVar00249642; (RNAi) WBPaper00048645
- sptl-1: (RNAi) WBPaper00031384; (RNAi) WBPaper00042257
- sqr-1: (allele) WB:WBVar02145120
- sqt-3: (allele) WB:WBVar00142918
- sqv-5: (allele) WB:WBVar00249585; (RNAi) WBPaper00025169
- sqv-8: (allele) WBPaper00003405
- srbc-64: (allele) WB:WBVar00250923
- src-1: (RNAi) WBPaper00026685
- src-2 (Tyrosine protein-kinase src-2): (RNAi) WBPaper00029258
- srd-34: (allele) WB:WBVar02148285
- sre-15: (allele) WB:WBVar02146844
- sre-16: (allele) WB:WBVar02146844
- sre-17: (allele) WB:WBVar02146844
- sre-18: (allele) WB:WBVar02146844
- sre-19: (allele) WB:WBVar02146844
- srh-142: (allele) WB:WBVar02125504
- srh-155 (pseudo): (allele) WB:WBVar02146688
- srh-159 (Serpentine Receptor, class H): (allele) WB:WBVar02146688
- srh-162: (allele) WB:WBVar02146688
- srh-174: (allele) WB:WBVar02146688
- srh-202: (allele) WB:WBVar02146688
- srj-33: (allele) WB:WBVar02148356
- srj-35: (allele) WB:WBVar02148356
- srp-5 (pseudo): (allele) WB:WBVar00250342
- srp-6: (RNAi) WBPaper00031025
- srpa-68: (RNAi) WBPaper00031384
- srpa-72: (RNAi) WBPaper00031384
- srsx-39: (allele) WB:WBVar01474065
- srv-7: (allele) WB:WBVar02146858
- srx-12: (allele) WB:WBVar02148008
- srxa-10: (allele) WB:WBVar01474377
- srz-47: (allele) WB:WBVar02146688
- ssb-1: (allele) WB:WBVar00252335
- ssl-1: (allele) WB:WBVar00250286; (RNAi) WBPaper00028549
- sta-1: (RNAi) WBPaper00031384
- stdh-2 (Putative steroid dehydrogenase 2): (allele) WB:WBVar02141133
- stim-1: (allele) WB:WBVar01474208
- stip-1: (RNAi) WBPaper00029258
- stl-1: (RNAi) WBPaper00029258
- str-199: (allele) WB:WBVar02146688
- str-73 (Seven TM Receptor): (allele) WB:WBVar02125138
- subs-4: (RNAi) WBPaper00029258
- suco-1: (allele) WBPaper00040589; (allele) WB:WBVar01474098
- suds-3: (allele) WB:WBVar02148356
- sup-17: (allele) WB:WBVar00251700
- sup-35: (RNAi) WBPaper00029258
- sup-37: (allele) WB:WBVar00249404; (allele) WB:WBVar00250101
- sup-6: (allele) WB:WBVar00248703
- sup-9: (allele) WB:WBVar00090210
- svh-1 (Serine protease svh-1): (allele) WB:WBVar00251495; (allele) WB:WBVar00251639
- swd-2.2: (allele) WB:WBVar00252268; (RNAi) WBPaper00029258
- swp-1: (allele) WB:WBVar01473778
- swsn-1: (allele) WB:WBVar00252966; (RNAi) WBPaper00029258; (RNAi) WBPaper00048645
- swsn-2.2 (SWI/SNF chromatin-remodeling accessory subunit 2): (allele) WB:WBVar00252086
- swsn-4: (allele) WB:WBVar00249353
- swsn-7: (allele) WB:WBVar00252778
- swt-5 (Sugar transporter SWEET): (allele) WB:WBVar01429614
- syd-9: (allele) WB:WBVar00249666; (RNAi) WBPaper00029258
- syf-1 (Pre-mRNA-splicing factor SYF1): (allele) WB:WBVar00252524; (RNAi) WBPaper00029258
- syp-3: (allele) WB:WBVar00250501
- syp-4: (allele) WB:WBVar00251558
- syx-18: (allele) WB:WBVar00317536
- syx-2: (allele) WB:WBVar00317533; (allele) WB:WBVar00317534
- syx-3: (allele) WB:WBVar00250258; (allele) WB:WBVar00252220
- syx-5: (RNAi) WBPaper00038455
- szy-2: (allele) WB:WBVar00252537
- szy-5: (allele) WB:WBVar00249837
- T01C3.2 (Transcription and mRNA export factor ENY2): (allele) WB:WBVar00252612
- T01H3.11: (RNAi) WBPaper00029258
- T01H3.2: (allele) WB:WBVar02145162; (RNAi) WBPaper00029258
- T01H3.3: (allele) WB:WBVar02145162
- T04A8.7: (allele) WB:WBVar00597542
- T05F1.9: (allele) WB:WBVar00250523
- T05G5.17: (allele) WB:WBVar00249526
- T05H10.1: (allele) WB:WBVar00597539
- T06A10.108: (allele) WB:WBVar00250705
- T07C12.4: (allele) WB:WBVar02148356
- T07F12.4: (allele) WB:WBVar00252719
- T07F8.4: (RNAi) WBPaper00029258
- T08G5.19: (allele) WB:WBVar00252306
- T08G5.7: (allele) WB:WBVar00252306
- T09A5.15 (Small integral membrane protein 26): (allele) WB:WBVar02145162
- T09A5.5: (allele) WB:WBVar02145162
- T09B4.15: (allele) WBPaper00048759
- T09B4.18: (allele) WBPaper00048759
- T09B4.2: (allele) WBPaper00006537
- T09B4.22: (allele) WBPaper00048759
- T09B4.3: (allele) WBPaper00048759
- T10B5.3: (RNAi) WBPaper00029258
- T10E9.14: (allele) WB:WBVar00597547
- T13F2.2: (allele) WB:WBVar00250029
- T19B10.2: (allele) WB:WBVar00251930; (RNAi) WBPaper00029258
- T20B5.2: (RNAi) WBPaper00006219
- T22C1.8: (allele) WB:WBVar00250992
- T22F3.t1: (allele) WB:WBVar00597538
- T22F3.t4: (allele) WB:WBVar00597538
- T22H9.1 (rRNA biogenesis protein RRP36): (RNAi) WBPaper00029258
- T23D8.3: (RNAi) WBPaper00029258
- T23G5.12: (allele) WB:WBVar00251811
- T23G5.7: (allele) WB:WBVar00251811; (RNAi) WBPaper00029258
- T24H7.8 (Small vasohibin-binding protein): (RNAi) WBPaper00029258
- T25B9.5: (allele) WB:WBVar00252615
- T25F10.7: (allele) WBPaper00056577
- T25F10.9: (allele) WBPaper00056577
- T26A5.13: (allele) WB:WBVar00251926
- T26A8.4: (RNAi) WBPaper00048645
- T26F2.1: (allele) WB:WBVar02148287
- T26F2.2 (pseudo): (allele) WB:WBVar02148287
- T27C4.7: (RNAi) WBPaper00029258; (RNAi) WBPaper00048645
- T28D6.5: (RNAi) WBPaper00029258
- T28D6.6: (RNAi) WBPaper00029258
- T28F2.1: (allele) WB:WBVar02148286
- T28F2.2: (allele) WB:WBVar02148286
- T28F2.t1: (allele) WB:WBVar02148286
- taf-1 (Bromo domain-containing protein;Transcription initiation factor TFIID subunit 1): (allele) WB:WBVar00251716; (RNAi) WBPaper00029258
- taf-5: (allele) WB:WBVar00252374; (RNAi) WBPaper00031384
- tag-115: (allele) WB:WBVar02146663
- tag-234: (allele) WB:WBVar02148200
- tag-267: (RNAi) WBPaper00029258
- tag-294: (RNAi) WBPaper00031384
- tag-322: (allele) WB:WBVar01473758
- tag-325 (Rho-GAP domain-containing protein;WW domain-containing protein tag-325): (allele) WB:WBVar02125238
- tag-343: (allele) WB:WBVar02148009
- tag-51: (allele) WB:WBVar00251507; (allele) WB:WBVar00251523
- tat-4: (RNAi) WBPaper00029258
- tat-5: (allele) WB:WBVar00250706; (allele) WB:WBVar00250737; (allele) WB:WBVar00250787; 1 more
- tatn-1: (allele) WB:WBVar00252956
- tax-2: (allele) WB:WBVar00252172
- tax-4: (allele) WB:WBVar00251840; (allele) WB:WBVar00251845
- tba-2: (allele) WBPaper00032438; (RNAi) WBPaper00031384
- tba-4 (Tubulin alpha chain): (RNAi) WBPaper00031384
- tbb-1: (RNAi) WBPaper00031384
- tbb-2: (RNAi) WBPaper00031384
- tbc-17: (allele) WB:WBVar02143871
- tbc-2: (allele) WB:WBVar02148200
- tbc-7: (allele) WB:WBVar00250820
- tbce-1: (allele) WB:WBVar02125155; (allele) WB:WBVar02125202
- tbg-1: (RNAi) WBPaper00028890; (RNAi) WBPaper00031384
- tbx-2: (allele) WB:WBVar00249334
- tbx-33: (allele) WB:WBVar00252988
- tbx-35: (allele) WB:WBVar00250754
- tct-1: (allele) WB:WBVar00251585
- tdc-1: (allele) WB:WBVar00249962
- teg-4: (allele) WBPaper00000975; (allele) WBPaper00040589
- tfbm-1: (allele) WB:WBVar00317421
- tfg-1: (allele) WB:WBVar00252323
- thoc-1: (allele) WB:WBVar00296424
- thoc-2: (allele) WBPaper00041879
- tif-1A (RNA polymerase I-specific transcription initiation factor tif-1A): (RNAi) WBPaper00029258
- tim-1: (allele) WB:WBVar00249724; (RNAi) WBPaper00024931
- timm-23: (allele) WB:WBVar01429589; (allele) WB:WBVar02125211
- tin-44: (allele) WBPaper00040589; (allele) WBPaper00048759
- tin-9.2 (Mitochondrial import inner membrane translocase subunit Tim10B): (allele) WB:WBVar02143906; (allele) WB:WBVar02143907
- tir-1: (RNAi) WBPaper00029258
- tkt-1: (allele) WB:WBVar02146296
- tlf-1: (allele) WB:WBVar00249902
- tlk-1: (allele) WB:WBVar00251284
- tln-1: (allele) WBPaper00031335
- tmed-10: (allele) WB:WBVar02125170
- tmed-4: (allele) WB:WBVar00252423
- tmem-120: (allele) WB:WBVar02147159
- tmem-131: (allele) WB:WBVar01473853
- tmem-138: (allele) WB:WBVar00600981
- tmem-17: (allele) WB:WBVar00317450
- tmem-184: (allele) WB:WBVar01429615
- tmem-208: (allele) WB:WBVar00250432
- tmem-24 (C2 domain-containing protein): (allele) WB:WBVar02146295
- toc-1: (allele) WB:WBVar00317481
- toca-2: (allele) WB:WBVar00251036
- tofu-5: (allele) WB:WBVar01474414
- tofu-7: (allele) WB:WBVar01474405
- tol-1: (allele) WBPaper00004692
- tomm-40 (Mitochondrial import receptor subunit TOM40 homolog): (allele) WB:WBVar00252972
- top-1: (allele) WB:WBVar00251189
- top-3A: (allele) WB:WBVar02125507; (allele) WB:WBVar02143855
- tph-1: (allele) WB:WBVar02125153
- tpst-1: (RNAi) WBPaper00024673; (RNAi) WBPaper00029258
- tra-1: (RNAi) WBPaper00048645
- tra-3 (Calpain-5): (allele) WB:WBVar00251267; (RNAi) WBPaper00031025
- tram-1: (allele) WB:WBVar01474072
- trd-1 (Tetratricopeptide repeat-containing protein trd-1): (allele) WB:WBVar00251605
- tre-3: (allele) WB:WBVar02146300
- tres-1: (allele) WB:WBVar02125554
- trpp-11: (allele) WB:WBVar02125597
- trpp-8: (allele) WB:WBVar01429576
- trr-1 (Transcription-associated protein 1): (allele) WB:WBVar00249877
- trt-1: (allele) WB:WBVar00252250
- try-15: (RNAi) WBPaper00024523
- tsen-34: (allele) WB:WBVar02125590
- tsp-15: (allele) WB:WBVar00250643
- tsp-18: (allele) WB:WBVar02146687
- tsp-21: (allele) WB:WBVar01474147
- tsr-1: (RNAi) WBPaper00032289
- ttll-11: (allele) WB:WBVar00252614
- ttll-12: (allele) WB:WBVar02146654
- ttn-1: (allele) WB:WBVar02125146
- ttr-45: (allele) WB:WBVar02146663
- ttr-51: (allele) WB:WBVar02146663
- ttr-57: (allele) WB:WBVar00317321
- tufm-1: (allele) WB:WBVar00251056
- tufm-2: (allele) WB:WBVar00252083
- tut-2: (allele) WB:WBVar00252928
- twk-18: (allele) WB:WBVar00144388
- txt-10: (allele) WB:WBVar02148285
- tyms-1: (allele) WB:WBVar00251316; (allele) WB:WBVar02143900
- tyr-1: (allele) WB:WBVar02141101
- uaf-1: (RNAi) WBPaper00029258
- uaf-2: (RNAi) WBPaper00048645
- uba-1: (RNAi) WBPaper00031384
- uba-2: (RNAi) WBPaper00031384
- ubc-1: (RNAi) WBPaper00029258
- ubc-12: (allele) WB:WBVar00249677
- ubc-3: (allele) WB:WBVar02141186
- ubc-9: (allele) WB:WBVar00251464; (RNAi) WBPaper00029211
- ubq-1: (RNAi) WBPaper00031384
- ubxn-2: (allele) WB:WBVar00296398
- ucr-1: (allele) WB:WBVar00250193
- ufd-1 (Ubiquitin fusion degradation protein 1 homolog): (RNAi) WBPaper00031384
- ugt-58: (allele) WB:WBVar00249972
- ula-1: (RNAi) WBPaper00029258
- ulp-2: (allele) WB:WBVar02125154; (allele) WB:WBVar02125509; (RNAi) WBPaper00031384
- ulp-4: (allele) WB:WBVar00252305
- unc-1: (allele) WB:WBVar00604004
- unc-104: (allele) WB:WBVar00249846; (allele) WB:WBVar00274935
- unc-11: (allele) WBPaper00040589
- unc-112: (RNAi) WBPaper00046120
- unc-119: (allele) WB:WBVar00252617
- unc-120 (Serum response factor homolog): (allele) WB:WBVar00250933; (RNAi) WBPaper00029258
- unc-15: (allele) WB:WBVar01474346; (RNAi) WBPaper00029258
- unc-17 (Vesicular acetylcholine transporter unc-17): (allele) WB:WBVar00600881
- unc-26: (allele) WB:WBVar02146663
- unc-27: (allele) WB:WBVar00600918
- unc-32: (allele) WBPaper00004601; (allele) WB:WBVar00145310; (allele) WB:WBVar00604032; 1 more
- unc-33: (allele) WB:WBVar00600858
- unc-37: (allele) WBPaper00006052; (allele) WB:WBVar00253025; (RNAi) WBPaper00029258
- unc-44: (allele) WB:WBVar00249397
- unc-45: (allele) WB:WBVar00252848
- unc-52 (Basement membrane proteoglycan;Basement membrane-specific heparan sulfate proteoglycan core protein;Ig-like domain-containing protein): (allele) WB:WBVar00248760; (RNAi) WBPaper00029258; (RNAi) WBPaper00035946
- unc-54: (allele) WB:WBVar00241324
- unc-59: (RNAi) WBPaper00029258
- unc-6: (allele) WB:WBVar02125538; (allele) WB:WBVar02141114
- unc-62: (allele) WB:WBVar00241841; (allele) WB:WBVar00252217; (RNAi) WBPaper00048645
- unc-70: (allele) WB:WBVar00600885
- unc-73 (CRAL-TRIO domain-containing protein;DH domain-containing protein;Rho guanine nucleotide exchange factor 26;Triple functional domain protein): (allele) WBPaper00040589; (allele) WB:WBVar00250208
- unc-75: (allele) WB:WBVar01473865; (allele) WB:WBVar01473866
- unc-76: (allele) WB:WBVar01474431
- unc-85: (allele) WB:WBVar00251640
- unc-87: (allele) WB:WBVar00601007; (allele) WB:WBVar01429638
- unc-94: (allele) WBPaper00032338
- unc-98: (RNAi) WBPaper00005938
- uri-1: (allele) WB:WBVar00249961
- use-1 (Vesicle transport protein USE1): (allele) WB:WBVar02144947; (RNAi) WBPaper00029258; (RNAi) WBPaper00031384
- usp-39: (RNAi) WBPaper00029258; (RNAi) WBPaper00031384
- usp-5: (allele) WB:WBVar00250248
- usp-50: (allele) WB:WBVar00251670
- utp-14: (allele) WBPaper00040589
- utx-1: (allele) WB:WBVar00251894; (allele) WB:WBVar00251910
- vab-15: (allele) WB:WBVar00249312
- vab-19 (ANK_REP_REGION domain-containing protein): (RNAi) WBPaper00035946
- vab-2: (allele) WB:WBVar00604034
- vab-23: (allele) WB:WBVar00250906
- vab-3: (RNAi) WBPaper00048645
- vav-1: (RNAi) WBPaper00046120
- vbh-1 (RNA helicase): (RNAi) WBPaper00031057
- vdac-1: (allele) WB:WBVar00252162
- vep-1: (RNAi) WBPaper00048645
- vgln-1: (allele) WB:WBVar00600812; (allele) WB:WBVar00603991
- vha-1: (RNAi) WBPaper00031384; (RNAi) WBPaper00027697
- vha-11 (V-type proton ATPase subunit C): (RNAi) WBPaper00031384
- vha-15: (allele) WB:WBVar02125230
- vha-19: (allele) WB:WBVar00251147
- vha-2: (RNAi) WBPaper00031384
- vha-4 (V-type proton ATPase 21 kDa proteolipid subunit c''): (RNAi) WBPaper00027697
- vha-5: (allele) WBPaper00041965; (RNAi) WBPaper00027697
- vpr-1 (Major sperm protein): (allele) WB:WBVar00250404
- vps-18 (Vacuolar protein sorting-associated protein 18 homolog): (allele) WB:WBVar00250142
- vps-22: (allele) WB:WBVar00251959
- vps-26: (allele) WB:WBVar00250513; (RNAi) WBPaper00027355
- vps-28: (allele) WB:WBVar00252375
- vps-33.1: (allele) WB:WBVar00250448; (allele) WB:WBVar02147749
- vps-33.2: (allele) WB:WBVar00249563; (allele) WB:WBVar02147747; (allele) WB:WBVar02147748; 2 more
- vps-34: (allele) WBPaper00040589
- vps-35: (allele) WB:WBVar02146687; (RNAi) WBPaper00027355
- vps-36: (allele) WB:WBVar00250475
- vps-39: (allele) WB:WBVar00251168
- vps-54: (allele) WB:WBVar00249621
- vps-60: (allele) WB:WBVar01473768
- vps-72 (Vacuolar protein sorting-associated protein 72 homolog): (allele) WB:WBVar00296349
- W02D7.6: (allele) WB:WBVar00249819
- W02D9.2 (Protein YIPF): (allele) WB:WBVar00250971
- W03F8.4: (allele) WB:WBVar01474444; (allele) WB:WBVar02125617
- W04D2.4: (allele) WB:WBVar00249622
- W05E10.10: (allele) WB:WBVar02146300
- W05E10.8: (allele) WB:WBVar00249299
- W05E10.9: (allele) WB:WBVar02146300
- W09C3.1: (allele) WB:WBVar00251747
- W10D5.5: (RNAi) WBPaper00048645
- wago-2: (allele) WB:WBVar00250139
- wago-5: (allele) WB:WBVar02148200
- wapl-1: (allele) WB:WBVar00250666; (allele) WB:WBVar00250778
- wdr-12: (allele) WBPaper00040589
- wdr-5.1: (allele) WB:WBVar00249511
- wdr-5.3: (allele) WB:WBVar00250304
- wdr-60: (allele) WB:WBVar02125187
- wdr-62: (allele) WB:WBVar00252994; (allele) WB:WBVar02143867
- wee-1.3: (allele) WB:WBVar00249712
- wnk-1: (allele) WB:WBVar00249530
- wrb-1: (allele) WB:WBVar01429593; (allele) WB:WBVar01474350
- wrm-1: (allele) WB:WBVar00249555
- wsp-1: (allele) WB:WBVar00251201
- wts-1 (Serine/threonine-protein kinase WARTS homolog): (allele) WB:WBVar00252632
- wve-1 (WH2 domain-containing protein;Wiskott-Aldrich syndrome protein family member): (RNAi) WBPaper00029258
- xbp-1: (RNAi) WBPaper00041065
- xpa-1: (allele) WBPaper00031296
- xpd-1: (RNAi) WBPaper00031057
- xpo-1: (RNAi) WBPaper00036213
- xpo-2: (allele) WB:WBVar00250430; (allele) WB:WBVar00250852
- xpo-7: (allele) WB:WBVar00250728; (allele) WB:WBVar02148285
- xrn-1: (allele) WB:WBVar01474341; (RNAi) WBPaper00032289
- xrn-2: (allele) WB:WBVar00252147
- Y105C5A.24: (allele) WB:WBVar00250707
- Y105E8A.2: (allele) WB:WBVar00252513
- Y110A7A.7: (allele) WB:WBVar02125506
- Y111B2A.35: (RNAi) WBPaper00028549
- Y111B2A.36: (RNAi) WBPaper00028549
- Y116A8C.50: (RNAi) WBPaper00048645
- Y17G7B.18: (allele) WB:WBVar00251960
- Y19D2B.1 (Tubulin_C domain-containing protein): (RNAi) WBPaper00031384
- Y1A5A.1 (LIM zinc-binding domain-containing protein): (RNAi) WBPaper00046120
- Y22D7AR.20: (allele) WB:WBVar00252116
- Y22D7AR.6: (allele) WB:WBVar00252116
- Y23H5A.12: (allele) WB:WBVar00251304
- Y37E11AL.1: (allele) WB:WBVar00296717
- Y37H9A.1: (allele) WB:WBVar00317497
- Y37H9A.11: (allele) WB:WBVar00251265
- Y38A8.4: (allele) WB:WBVar02125154
- Y38E10A.24 (Complex I-B12): (RNAi) WBPaper00029258
- Y38F2AR.16: (allele) WB:WBVar00250946
- Y38F2AR.17: (allele) WB:WBVar00250946
- Y39C12A.10: (allele) WB:WBVar02146844
- Y39C12A.2: (allele) WB:WBVar02146844
- Y39G10AL.1: (RNAi) WBPaper00031439
- Y39G8C.6: (allele) WB:WBVar01474341
- Y40C5A.4 (G-protein coupled receptors family 1 profile domain-containing protein;GP-PDE domain-containing protein): (allele) WB:WBVar00296719
- Y41C4A.9: (allele) WB:WBVar00251196
- Y42H9AR.4: (allele) WB:WBVar00251659
- Y43C5A.2: (allele) WB:WBVar02146296
- Y43C5A.3: (allele) WB:WBVar02146296
- Y43F8B.19: (allele) WB:WBVar00250059
- Y43F8B.3: (allele) WB:WBVar00250059
- Y43H11AL.10: (allele) WB:WBVar00251235
- Y45F10D.140: (allele) WB:WBVar00296690
- Y47D3A.21: (allele) WB:WBVar00251422
- Y47G6A.19: (RNAi) WBPaper00029211
- Y48A6C.11: (allele) WBPaper00032000; (allele) WB:WBVar00252225; (allele) WB:WBVar00252293
- Y48A6C.12: (allele) WBPaper00032000; (allele) WB:WBVar00252225; (allele) WB:WBVar00252293
- Y49F6B.2: (allele) WB:WBVar00296682
- Y51H7C.7: (allele) WB:WBVar01429630
- Y53C12B.1: (allele) WB:WBVar00251250
- Y53F4B.5: (allele) WB:WBVar00296431
- Y54E2A.9: (allele) WB:WBVar02125574
- Y54E5A.2: (allele) WB:WBVar00251390
- Y54F10AR.1: (allele) WB:WBVar00250582
- Y55B1BM.2: (allele) WB:WBVar01474208
- Y55F3AM.11: (allele) WB:WBVar02148008
- Y55F3AM.21: (allele) WB:WBVar02148008
- Y55F3BR.20: (allele) WBPaper00041279
- Y57A10A.31: (allele) WB:WBVar00251247
- Y57G11C.31 (Nucleotide-diphospho-sugar transferase domain-containing protein): (RNAi) WBPaper00029258
- Y59A8A.8: (RNAi) WBPaper00029258
- Y59E9AL.36: (RNAi) WBPaper00038455
- Y59E9AL.4: (RNAi) WBPaper00038455
- Y5F2A.4: (allele) WB:WBVar00249858
- Y62F5A.11: (RNAi) WBPaper00031331
- Y67D2.10: (allele) WB:WBVar02147159
- Y67D8C.24: (allele) WB:WBVar01474144; (allele) WB:WBVar01474406
- Y67D8C.25: (allele) WB:WBVar01474144; (allele) WB:WBVar01474406
- Y67D8C.26: (allele) WB:WBVar01474144; (allele) WB:WBVar01474406
- Y68A4A.5: (allele) WB:WBVar02146688
- Y69E1A.3: (allele) WB:WBVar00252832
- Y6B3A.2: (allele) WB:WBVar00250665
- Y71G12B.36: (allele) WBPaper00031335
- Y71H2B.12: (RNAi) WBPaper00029258; (RNAi) WBPaper00031331
- Y73F8A.1159: (allele) WB:WBVar02147832
- Y79H2A.3: (allele) WB:WBVar00252339
- Y82E9BR.1: (allele) WB:WBVar02147159
- Y82E9BR.17: (allele) WB:WBVar02147159
- Y82E9BR.18: (allele) WB:WBVar02147159
- Y82E9BR.19: (allele) WB:WBVar02147159
- Y82E9BR.28 (ncRNA): (allele) WB:WBVar02147159
- Y82E9BR.29: (allele) WB:WBVar02147159
- Y82E9BR.33: (allele) WB:WBVar02147159
- Y82E9BR.34: (allele) WB:WBVar02147159
- Y82E9BR.35: (allele) WB:WBVar02147159
- Y82E9BR.36: (allele) WB:WBVar02147159
- Y92C3B.4: (RNAi) WBPaper00029258
- Y95D11A.1: (RNAi) WBPaper00029258
- yars-1: (allele) WB:WBVar00250482
- yju-2: (RNAi) WBPaper00029258; (RNAi) WBPaper00031384
- ykt-6: (allele) WB:WBVar00252229; (RNAi) WBPaper00031384
- zag-1: (RNAi) WBPaper00037678
- ZC317.1: (allele) WB:WBVar00252568
- ZC328.6 (ncRNA): (allele) WB:WBVar02146843
- ZC328.7: (allele) WB:WBVar02146843
- ZC328.8: (allele) WB:WBVar02146843
- zeel-1: (allele) WB:WBVar00252105
- zen-4: (allele) WB:WBVar01474382
- zfh-2: (allele) WBPaper00040589; (allele) WB:WBVar00249358
- zfp-1: (allele) WBPaper00041863
- zif-1: (allele) WB:WBVar02145120
- zim-1: (RNAi) WBPaper00037717
- zim-2: (RNAi) WBPaper00037717
- zim-3: (allele) WB:WBVar00249785; (allele) WB:WBVar00251205; (RNAi) WBPaper00037717
- zip-6: (allele) WB:WBVar02145163
- zip-8: (allele) WB:WBVar00249751
- ZK1127.3 (EAF7 family protein): (allele) WB:WBVar00250345
- ZK1127.4 (Protein BCCIP homolog): (allele) WB:WBVar00250264
- ZK1128.3: (allele) WB:WBVar00250493
- ZK1248.11 (E3 SUMO-protein ligase NSE2): (allele) WB:WBVar02148200
- ZK1248.15: (allele) WB:WBVar02148200
- ZK1248.17: (allele) WB:WBVar02148200
- ZK1248.19: (allele) WB:WBVar02148200
- ZK1248.20: (allele) WB:WBVar02148200
- ZK1248.21: (allele) WB:WBVar02148200
- ZK1248.4: (allele) WB:WBVar02148200
- ZK218.23: (allele) WB:WBVar00250322
- ZK218.8: (allele) WB:WBVar00250322
- ZK262.8: (RNAi) WBPaper00029211
- ZK262.9: (RNAi) WBPaper00029211
- ZK546.2: (allele) WB:WBVar01429649
- ZK546.5: (allele) WB:WBVar00249798
- ZK632.2: (allele) WB:WBVar00251121
- ZK686.2: (allele) WB:WBVar01429618
- ZK686.3: (RNAi) WBPaper00029258; (RNAi) WBPaper00031384
- ZK688.5: (allele) WB:WBVar00252197
- ZK892.11: (allele) WB:WBVar00252058
- ZK970.t1: (allele) WB:WBVar01474183; (RNAi) WBPaper00031331
- ZK970.t2 (tRNA-Pro): (RNAi) WBPaper00031331
- ZK970.t3: (RNAi) WBPaper00031331
- ZK970.t4: (RNAi) WBPaper00031331
- zmp-2 (Matrix metalloproteinase-B): (allele) WB:WBVar00252195
- znf-236: (allele) WB:WBVar01429646
- znf-593: (allele) WB:WBVar00252916; (allele) WB:WBVar00296380
- znf-622: (allele) WB:WBVar00250936
- znf-706: (allele) WB:WBVar00296410
- zoo-1: (RNAi) WBPaper00032115
- ztf-11: (allele) WB:WBVar00251217
- ztf-13: (allele) WB:WBVar00296379
- ztf-17: (allele) WB:WBVar02145162
- ztf-23: (allele) WB:WBVar00296714
- zyg-11: (RNAi) WBPaper00031384
- zyg-9: (RNAi) WBPaper00031384

Identifier: WBPhenotype:0000062
Parent terms: is a organism development variant
Child terms with annotated genes: embryonic lethal (3556); larval lethal (1387); adult lethal (92); terminal arrest variable (40); sexually dimorphic lethality (25)
